Organism: Homo sapiens
Source: Rat Genome Database disease ontology annotations
Evidence codes: EXP inferred from experiment; IAGP association of genotype and phenotype; ISS sequence or structural similarity

Genes annotated directly (8):
- CLN6 (CLN6 transmembrane ER protein): EXP from CTD PMID:23516525; IAGP from ClinVar; IAGP from OMIM; 17 more
- GLB1 (galactosidase beta 1): IAGP from ClinVar PMID:10338095
- GSK3B (glycogen synthase kinase 3 beta): EXP from CTD PMID:23516525
- MAPK1 (mitogen-activated protein kinase 1): EXP from CTD PMID:23516525
- MAPK3 (mitogen-activated protein kinase 3): EXP from CTD PMID:23516525
- SMPD1 (sphingomyelin phosphodiesterase 1): IAGP from ClinVar PMID:12369017
- STX6 (syntaxin 6): EXP from CTD PMID:23516525
- SYP (synaptophysin): EXP from CTD PMID:23516525

Disease: neuronal ceroid lipofuscinosis 6A
A neuronal ceroid lipofuscinosis that is characterized by progressive decline of neurologic function, including visual deterioration in most, cognitive impairment, loss of motor function, and seizures and has material basis in homozygous mutation in the CLN6 gene on chromosome 15q21-q23.
Identifier: DOID:0110729
Synonyms: CLN6; CLN6A; neuronal ceroid lipofuscinosis 6; neuronal ceroid lipofuscinosis 6 variable age of onset
Parent terms: is a autosomal recessive disease; is a neuronal ceroid lipofuscinosis
